Organism: Mus musculus
Source: MSigDB 2026.2.Mm, GO biological process

Members (167):
Acvrl1, Adam17, Adora2b, Ager, Aggf1, Agtr1a, Agtr1b, Aimp1, Akt1, Akt3, Aldh1a2, Alox5, Ang, Ang2, Ang4, Ang5, Ang6, Apela, Apln, Aplnr, Apoa1, Apoe, Apoh, Arg1, Atoh8,
Atp5f1a, Atp5if1, Bmp4, Bmp6, Bmper, Bmpr2, Calca, Capsl, Cav1, Cav2, Ccl11, Ccl2, Ccl24, Ccl26, Ccr3, Cd34, Cdh13, Cnmd, Col4a3, Cxcl12, Cxcr3, Cyba, Dicer1, Dlg1, Dlk1,
Dll4, Dysf, Ecm1, Egf, Egfl7, Egr3, Emc10, Eng, Epha2, Ern1, F3, Fam222a, Fgf2, Fgfbp1, Fgfr1, Fgfr3, Flt1, Flt4, Gabrb3, Gata2, Gdf2, Ghrl, Ghsr, Gja1, Hmgb1,
Hmgb2, Hmox1, Hspg2, Htr2b, Igf1, Igf2, Il10, Il12a, Il12b, Itga4, Itgb1bp1, Itgb3, Jcad, Jun, Kdr, Krit1, Lep, Lipa, Loxl2, Lrg1, Mdk, Mef2c, Mmp14, Mmrn2, Mtor,
Mydgf, Nf1, Ngfr, Nppb, Nr2f2, Nr4a1, Nrarp, Nras, Nus1, Pdcd10, Pdcd6, Pdcl3, Pdgfb, Pdpk1, Pgf, Pik3cb, Pik3cd, Plcg1, Plxnb3, Pold4, Pparg, Ppp1r16b, Prkca, Prkd1, Prkd2,
Prkx, Prl, Prok1, Prok2, Prox1, Ptprm, Rgcc, Rictor, Rptor, Scarb1, Scg2, Sema5a, Sirt1, Sirt6, Slc39a9, Sp1, Sparc, Stat1, Stat3, Stat5a, Sulf1, Synj2bp, Tek, Tgfbr1, Thap1,
Thbs1, Thbs4, Tie1, Tnf, Tnmd, Tsc2, Vash1, Vash2, Vegfa, Vegfb, Vip, Vstm4, Wnt2, Wnt5a, Xbp1, Zeb2, Zfp580

Gene list: GOBP_ENDOTHELIAL_CELL_PROLIFERATION
endothelial cell proliferation
Exact source: GO:0001935
